# septation initiation signaling

Organism: Schizosaccharomyces pombe
Source: Gene Ontology annotations
Aspect: biological process
Evidence codes: EXP inferred from experiment; IBA biological aspect of ancestor; IGI genetic interaction; IMP mutant phenotype; NAS non-traceable author statement

The series of molecular signals, mediated by the small GTPase Ras, that results in the initiation of contraction of the contractile ring, at the beginning of cytokinesis and cell division by septum formation. The pathway coordinates chromosome segregation with mitotic exit and cytokinesis.

Genes annotated directly (9):
- cdc7 (serine/threonine protein kinase SIN pathway Cdc7): involved in, EXP PMID:11676915; EXP PMID:12546793; IMP PMID:8039497
- cdc11 (SIN component scaffold protein cdc11): involved in, EXP PMID:11676915; IMP PMID:12546793; IBA
- cdc14 (SIN component Cdc14): involved in, EXP PMID:10775265; IBA
- sid4 (SIN component scaffold protein Sid4): involved in, IMP PMID:11950932
- sid2 (serine/threonine protein kinase (NDR family) Sid2): involved in, NAS PMID:15060149; IMP PMID:22419817
- spg1 (GTPase Spg1): involved in, IGI with cdc7 PMID:9203579
- mob1 (Sid2-Mob1 kinase complex regulatory subunit Mob1): involved in, IMP PMID:10769201; NAS PMID:15060149
- sid1 (PAK-like GC kinase Sid1): involved in, EXP PMID:10775265; IMP PMID:9649519
- etd1 (Spg1-binding protein Etd1): involved in, IMP PMID:15933715

Complexes and other annotated entities (1):
- SID2-MOB1 protein kinase complex: involved in, NAS PMID:15060149

Identifier: GO:0031028
Synonyms: septation initiation network; septation initiation signalling; SIN
Parent terms: is a small GTPase-mediated signal transduction
